Organism: Homo sapiens
Source: Harmonizome dataset CTD Gene-Chemical Interactions
Set type: chemical
Association: gene-chemical associations by manual literature curation
Measurement: association by literature curation

Genes (19):
- CYP1B1 (cytochrome P450 family 1 subfamily B member 1)
- MAPK1 (mitogen-activated protein kinase 1)
- CYP2A13 (cytochrome P450 family 2 subfamily A member 13)
- PTGS2 (prostaglandin-endoperoxide synthase 2)
- CDKN1A (cyclin dependent kinase inhibitor 1A)
- CYP1A2 (cytochrome P450 family 1 subfamily A member 2)
- MAPK3 (mitogen-activated protein kinase 3)
- RELA (RELA proto-oncogene, NF-kB subunit)
- GPX1 (glutathione peroxidase 1)
- CYP1A1 (cytochrome P450 family 1 subfamily A member 1)
- AKT1 (AKT serine/threonine kinase 1)
- FN1 (fibronectin 1)
- NOS2 (nitric oxide synthase 2)
- CYP2A6 (cytochrome P450 family 2 subfamily A member 6)
- SIRT1 (sirtuin 1)
- BAX (BCL2 associated X, apoptosis regulator)
- BCL2 (BCL2 apoptosis regulator)
- EPHX1 (epoxide hydrolase 1)
- TNF (tumor necrosis factor)

Gene list: Organoselenium Compounds
Link: http://ctdbase.org/detail.go?type=chem&acc=D016566
